Relations of Homo sapiens STX5 in curated interaction databases, through Pathway Commons

STX5 interacts with AARD (IntAct/BioGRID) [PMID 32296183]; ACADS (IntAct/BioGRID) [PMID 28514442]; ANPEP (BioGRID) [PMID 34709727]; APLP1 (IntAct/BioGRID/HPRD) [PMID 16169070]; APLP2 (IntAct) [PMID 32814053]; APP (IntAct) [PMID 32814053]; AQP6 (IntAct/BioGRID) [PMID 32296183]; ARF4 (BioGRID) [PMID 35844135]; ARF5 (BioGRID) [PMID 35844135]; ARF6 (BioGRID) [PMID 34079125]; ARFGAP1 (IntAct/BioGRID) [PMID 28514442, 33961781]; ARL1 (BioGRID) [PMID 35844135]; ARL10 (BioGRID) [PMID 35844135]; ATG2A (IntAct) [PMID 31412244]; ATG9A (BioGRID) [PMID 34369648]; ATP2A1 (BioGRID) [PMID 34079125]; B3GAT1 (BioGRID) [PMID 34079125]; BAG6 (IntAct/BioGRID/HPRD) [PMID 16169070, 20676083, 35543156]; BCAP31 (BioGRID) [PMID 34079125]; BET1 (IntAct/BioGRID/HPRD) [PMID 9094723, 11927603, 29568061, 33961781]; BET1L (BioGRID/HPRD) [PMID 11927603, 12388752, 35271311]; BNIP1 (BioGRID) [PMID 33961781]; BRCA1 (BioGRID) [PMID 34591612]; BTNL9 (BioGRID) [PMID 33961781]; CANX (IntAct/BioGRID) [PMID 29568061].
STX5 interacts with CAV1 (BioGRID) [PMID 34079125]; CCDC107 (IntAct/BioGRID) [PMID 28514442, 33961781]; CCDC6 (BioGRID) [PMID 35384245]; CDC42 (BioGRID) [PMID 31871319]; CDH1 (BioGRID) [PMID 25468996]; CENPQ (BioGRID) [PMID 33961781]; CFTR (IntAct) [PMID 36012204]; CHST7 (BioGRID) [PMID 33961781]; CHST9 (BioGRID) [PMID 26186194]; CKAP4 (BioGRID) [PMID 34079125]; CLEC12A (IntAct/BioGRID) [PMID 26186194, 28514442, 33961781]; CLEC2B (BioGRID) [PMID 33961781]; CLEC4E (BioGRID) [PMID 34709727]; CNGA3 (IntAct/BioGRID) [PMID 28514442, 33961781]; COG4 (IntAct) [PMID 19536132]; COPS6 (IntAct/BioGRID/HPRD) [PMID 16169070]; CRB3 (IntAct/BioGRID) [PMID 32296183]; CREB3L3 (IntAct/BioGRID) [PMID 32296183]; CSGALNACT2 (IntAct/BioGRID) [PMID 28514442, 33961781]; CX3CL1 (BioGRID) [PMID 33961781]; CXADR (BioGRID) [PMID 34079125]; CYP2C9 (BioGRID) [PMID 34079125]; DERL1 (BioGRID) [PMID 34079125]; DKK3 (IntAct/BioGRID) [PMID 28514442, 33961781]; DNAJC1 (BioGRID) [PMID 33957083].
STX5 interacts with DNAJC16 (BioGRID) [PMID 33957083]; DNAJC25 (BioGRID) [PMID 33957083]; DRC12 (IntAct/BioGRID) [PMID 32296183]; DTNBP1 (IntAct/BioGRID) [PMID 26186194, 28514442]; DVL2 (BioGRID) [PMID 36398662]; EBAG9 (BioGRID) [PMID 34079125]; EBP (IntAct/BioGRID) [PMID 32296183]; ELOVL5 (BioGRID) [PMID 34079125]; EMD (BioGRID) [PMID 34079125]; EPHA8 (IntAct/BioGRID) [PMID 35384245]; ERGIC1 (BioGRID) [PMID 34079125]; ERGIC2 (BioGRID) [PMID 34079125]; EVC2 (IntAct/BioGRID) [PMID 26638075]; FAAP100 (IntAct/BioGRID) [PMID 26186194, 28514442]; FAM209A (IntAct/BioGRID) [PMID 32296183]; FAM234A (BioGRID) [PMID 33961781]; FAM9C (BioGRID) [PMID 33961781]; FGFR1 (IntAct/BioGRID) [PMID 35384245]; FHIP2A (IntAct/BioGRID) [PMID 34882091]; FKBP8 (BioGRID) [PMID 32877691]; FMO1 (HPRD) [PMID 9094723]; GALNT2 (BioGRID) [PMID 35271311]; GET3 (BioGRID) [PMID 20676083, 35271311]; GJA1 (BioGRID) [PMID 34079125]; GJD3 (BioGRID) [PMID 34079125].
STX5 interacts with GOLGA2 (BioGRID) [PMID 34079125]; GORASP1 (BioGRID) [PMID 34079125]; GORASP2 (BioGRID) [PMID 35271311]; GOSR1 (BioGRID/HPRD) [PMID 9094723, 9325254, 9647643, 11927603, 12388752]; GOSR2 (IntAct/BioGRID/HPRD) [PMID 9094723, 9647643, 11927603, 32296183, 35271311]; GPANK1 (IntAct/BioGRID) [PMID 32296183]; GPR152 (IntAct/BioGRID) [PMID 32296183]; GPRC5B (BioGRID) [PMID 33961781]; HAP1 (IntAct/BioGRID/HPRD) [PMID 16169070]; HAUS1 (IntAct/BioGRID) [PMID 28514442, 33961781]; HMMR (IntAct/BioGRID) [PMID 26186194, 28514442]; HS2ST1 (BioGRID) [PMID 35271311]; HSCB (IntAct/BioGRID) [PMID 28380382]; HSD17B11 (IntAct/BioGRID) [PMID 32296183, 34079125]; HSD17B13 (IntAct/BioGRID) [PMID 32296183]; HSD3B7 (BioGRID) [PMID 34079125]; IL17RA (BioGRID) [PMID 33961781]; IL20RA (IntAct/BioGRID) [PMID 28514442]; IL4R (IntAct/BioGRID) [PMID 28514442, 33961781]; IMMT (IntAct/BioGRID/HPRD) [PMID 16169070]; INSR (IntAct/BioGRID) [PMID 35384245]; INSYN2A (IntAct/BioGRID) [PMID 28514442, 33961781]; JAGN1 (IntAct/BioGRID) [PMID 32296183]; KASH5 (IntAct/BioGRID) [PMID 25416956, 32296183]; KCNE3 (BioGRID) [PMID 33961781].
STX5 interacts with KRAS (BioGRID) [PMID 34079125]; KXD1 (BioGRID) [PMID 33961781]; LAMP1 (IntAct/BioGRID) [PMID 29568061, 34079125]; LAMP2 (BioGRID) [PMID 34079125]; LAMP3 (BioGRID) [PMID 34079125]; LAMTOR1 (BioGRID) [PMID 34079125]; LMAN1 (BioGRID) [PMID 34079125]; LMBR1L (BioGRID) [PMID 31073040]; LMNA (BioGRID) [PMID 24623722, 24927568, 32344865, 34079125]; LMNB1 (BioGRID) [PMID 34079125]; LNPK (BioGRID) [PMID 34079125]; LNX1 (BioGRID) [PMID 22087225]; LPAR1 (BioGRID) [PMID 26186194, 33961781]; LRIF1 (BioGRID/HPRD) [PMID 16169070]; LRRC4C (IntAct/BioGRID) [PMID 32296183]; LRRC59 (BioGRID) [PMID 34079125]; MAGEA6 (IntAct/BioGRID) [PMID 25416956]; MANSC1 (IntAct/BioGRID) [PMID 28514442, 33961781]; MARCKS (BioGRID) [PMID 34079125]; MICALL2 (BioGRID) [PMID 36307841]; MTUS1 (IntAct/BioGRID) [PMID 32296183]; MUSK (IntAct/BioGRID) [PMID 35384245]; NAPA (IntAct/BioGRID/HPRD) [PMID 9506515, 16189514, 30833792, 33961781, 35271311]; NAPB (IntAct/BioGRID) [PMID 25416956, 32296183]; NAPG (BioGRID) [PMID 33961781].
STX5 interacts with NSF (BioGRID) [PMID 20562859, 35271311]; NSFL1C (BioGRID/HPRD) [PMID 9506515, 12473691]; NTRK3 (IntAct/BioGRID) [PMID 35384245]; NUP155 (BioGRID) [PMID 34079125]; NUP160 (BioGRID) [PMID 24927568]; NUP35 (BioGRID) [PMID 32344865]; OR1M1 (BioGRID) [PMID 33961781]; OTULINL (BioGRID) [PMID 31056421]; P2RY2 (BioGRID) [PMID 33961781]; PANX1 (BioGRID) [PMID 34079125]; PCM1 (BioGRID) [PMID 35384245]; PDHA1 (IntAct/BioGRID) [PMID 29128334]; PEX3 (BioGRID) [PMID 34079125]; PFN1 (BioGRID) [PMID 34079125]; PGRMC1 (BioGRID) [PMID 35271311]; PIGH (BioGRID) [PMID 33961781]; PLEKHA4 (BioGRID) [PMID 31091453]; PLPP4 (BioGRID) [PMID 33961781]; PML (BioGRID) [PMID 34795231]; PSEN1 (BIND) [PMID 15109302]; PSMB9 (IntAct/BioGRID) [PMID 30833792]; PTP4A2 (BioGRID) [PMID 36300783]; PTPN1 (BioGRID) [PMID 32877691]; PTPRCAP (BioGRID) [PMID 33961781]; PXMP2 (BioGRID) [PMID 34079125].
STX5 interacts with RAB11A (BioGRID) [PMID 34079125, 37232246]; RAB25 (BioGRID) [PMID 37232246]; RAB2A (BioGRID) [PMID 35271311]; RAB35 (BioGRID) [PMID 34079125]; RAB3B (BioGRID) [PMID 34079125]; RAB4A (BioGRID) [PMID 34079125, 37232246]; RAB5A (BioGRID) [PMID 34079125]; RAB5C (BioGRID) [PMID 34079125]; RAB7A (BioGRID) [PMID 34432599]; RAB9A (BioGRID) [PMID 34079125]; RAC2 (BioGRID) [PMID 31871319]; RAC3 (BioGRID) [PMID 31871319]; RBM26 (IntAct/BioGRID) [PMID 26186194, 28514442]; REEP4 (IntAct/BioGRID) [PMID 32296183]; REEP5 (BioGRID) [PMID 34079125]; RET (IntAct/BioGRID) [PMID 35384245]; RETREG3 (IntAct/BioGRID) [PMID 32296183]; RHBDD1 (BioGRID) [PMID 31177093]; RHBDF2 (BioGRID) [PMID 31177093]; RHOA (BioGRID) [PMID 31871319]; RHOC (BioGRID) [PMID 31871319]; RHOD (BioGRID) [PMID 31871319]; RHOF (BioGRID) [PMID 31871319]; RHOG (BioGRID) [PMID 31871319]; RHOT2 (BioGRID) [PMID 32877691].
STX5 interacts with RIF1 (IntAct) [PMID 16169070]; RMDN3 (BioGRID) [PMID 32877691]; RND2 (BioGRID) [PMID 31871319]; RNF25 (BioGRID) [PMID 35271311]; RNF4 (BioGRID) [PMID 29180619]; RPN1 (BioGRID) [PMID 34079125]; RPN2 (BioGRID) [PMID 34079125]; SAAL1 (BioGRID) [PMID 33961781]; SAR1A (BioGRID) [PMID 35844135]; SAR1B (BioGRID) [PMID 35844135]; SASH3 (HPRD) [PMID 9094723]; SCFD1 (IntAct/BioGRID) [PMID 26186194, 28514442, 33961781, 35271311]; SEC22A (BioGRID) [PMID 11927603]; SEC22B (IntAct/DIP/BioGRID/HPRD) [PMID 9094723, 15029241, 22153078, 24705552, 28514442, 33961781 and 1 more]; SEC61B (BioGRID) [PMID 34079125]; SEC62 (BioGRID) [PMID 32788342, 34079125]; SEC63 (BioGRID) [PMID 33957083]; SFT2D3 (BioGRID) [PMID 35271311]; SGTA (BioGRID) [PMID 35543156]; SLC25A46 (BioGRID) [PMID 32877691]; SNAP23 (BioGRID) [PMID 12651853]; SNAP25 (BioGRID) [PMID 9325254]; SNAP29 (IntAct/BioGRID) [PMID 26186194, 28514442, 33961781, 35271311]; SNAP47 (IntAct) [PMID 26359495]; SRPRB (IntAct/BioGRID) [PMID 26186194, 28514442, 35271311].
STX5 interacts with SSR1 (BioGRID) [PMID 34079125]; ST7 (BioGRID) [PMID 29395067]; STIM1 (BioGRID) [PMID 34079125]; STING1 (IntAct/BioGRID) [PMID 32296183]; STX12 (IntAct/BioGRID) [PMID 26186194, 28514442, 33961781]; STX17 (BioGRID) [PMID 9094723]; STX18 (IntAct/BioGRID) [PMID 26186194, 28514442, 33961781]; STX1A (IntAct/BioGRID) [PMID 32296183]; STX2 (IntAct/BioGRID) [PMID 32296183]; STX3 (IntAct/BioGRID) [PMID 26186194, 28514442, 30886144, 32296183, 33961781]; STX4 (IntAct/BioGRID) [PMID 25416956, 32296183, 34079125]; STX6 (IntAct/BioGRID) [PMID 26186194, 28514442, 33961781, 34079125]; STX7 (IntAct/BioGRID) [PMID 26186194, 28514442, 33961781, 34079125]; STX8 (IntAct/BioGRID) [PMID 32296183, 33961781]; STXBP1 (IntAct/BioGRID) [PMID 25910212, 32296183]; SWSAP1 (IntAct) [PMID 31665741]; SYNE3 (BioGRID) [PMID 34079125]; SYVN1 (BioGRID) [PMID 31056421]; TACC1 (IntAct/BioGRID) [PMID 25416956, 28514442]; TCTN2 (IntAct/BioGRID) [PMID 26638075]; TGOLN2 (IntAct/BioGRID) [PMID 29568061]; TMED9 (BioGRID) [PMID 9472029]; TMEM165 (BioGRID) [PMID 35271311]; TMEM17 (IntAct/BioGRID) [PMID 26638075]; TMEM171 (IntAct/BioGRID) [PMID 26186194, 28514442].
STX5 interacts with TMEM216 (IntAct/BioGRID) [PMID 26638075]; TMEM266 (IntAct/BioGRID) [PMID 28514442, 33961781]; TMEM276 (BioGRID) [PMID 33961781]; TMEM31 (BioGRID) [PMID 32296183]; TMEM74 (BioGRID) [PMID 33961781]; TMEM9 (BioGRID) [PMID 33961781]; TMEM9B (BioGRID) [PMID 33961781]; TMPO (BioGRID) [PMID 34079125]; TMPRSS11B (BioGRID) [PMID 34709727]; TMPRSS2 (BioGRID) [PMID 34709727]; TMPRSS4 (BioGRID) [PMID 34709727]; TMT1A (BioGRID) [PMID 34079125]; TNFRSF1B (BioGRID) [PMID 33961781]; TNPO3 (IntAct/BioGRID) [PMID 26186194, 28514442, 33961781]; TOPORS (HPRD) [PMID 14565970]; TP53 (IntAct/BioGRID/HPRD) [PMID 16169070]; TRIM25 (IntAct) [PMID 20064372]; TRIM67 (BioGRID) [PMID 36215168]; TRPM8 (IntAct/BioGRID) [PMID 28514442, 33961781]; TTYH1 (BioGRID) [PMID 33961781]; USE1 (IntAct/BioGRID) [PMID 26186194, 28514442, 33961781]; USO1 (BioGRID/HPRD) [PMID 10903204, 11927603]; VAMP4 (IntAct/BioGRID) [PMID 28514442, 33961781, 35271311]; VAMP5 (IntAct/BioGRID) [PMID 30833792, 32296183, 33961781]; VAPB (BioGRID) [PMID 12651853].
STX5 interacts with VCP (HPRD) [PMID 12473691]; VCPIP1 (BioGRID/HPRD) [PMID 12473691]; VTI1B (BioGRID) [PMID 11927603]; WDR5 (BioGRID) [PMID 33022573]; YKT6 (BioGRID/HPRD) [PMID 11927603, 12388752, 33961781, 35271311]; YWHAH (IntAct/BioGRID) [PMID 36931259]; ZFPL1 (BioGRID) [PMID 34079125]; ZFTRAF1 (BioGRID) [PMID 33961781]; ZRANB1 (BioGRID) [PMID 35944360].